Wilms Tumor 2
Rattus norvegicus, Rat Genome Database disease ontology annotations

Identifier: DOID:9008576
Synonyms: familial Wilms tumor 2; WT2
Parent terms: is a hereditary Wilms' tumor
Evidence codes: ISO sequence orthology

Genes annotated directly (1):
- H19 (H19 imprinted maternally expressed transcript): ISO from OMIM
